Gene list: cysteine-type peptidase activity (GO:0008234)
Species: Drosophila melanogaster
Database: FlyEnrichr library GO Molecular Function 2018
Set type: genes annotated to a Gene Ontology molecular function

Genes (24):
- Strica (Ser/Thr-rich caspase)
- CtsL1 (Cathepsin L1)
- CtsK2 (Cathepsin K2)
- CG13423 (uncharacterized protein)
- Usp7 (Ubiquitin-specific protease 7)
- Swim (Secreted Wg-interacting molecule)
- Damm (Death associated molecule related to Mch2 caspase)
- Usp47 (Ubiquitin specific protease 47)
- Atg4b (Autophagy-related 4b)
- Sras (severas)
- Dredd (Death related ced-3/Nedd2-like caspase)
- CtsL3 (Cathepsin L3)
- CtsL4 (Cathepsin L4)
- Decay (Death executioner caspase related to Apopain/Yama)
- CtsK1 (Cathepsin K1)
- CG1440 (uncharacterized protein)
- Dronc (Death regulator Nedd2-like caspase)
- Dcp-1 (Death caspase-1)
- CtsL2 (Cathepsin L2)
- CG12163
- Atg4a (Autophagy-related 4a)
- CG6337 (uncharacterized protein)
- CtsB (Cathepsin B)
- Drice (Death related ICE-like caspase)
